Lymphoma_Bohling08_45genes
Homo sapiens, GeneSigDB

Table 1B Genes down-regulated ò1.5-fold in NPM-ALK+ and TPM3-ALK+ ALCLs

Tissue: Lymphoma
Study organism: Human
Platform: Custom cDNA Array
Source paper: PMID 17720243, Table1B1

Genes (44):
- ABI1 (abl interactor 1)
- ACO2 (aconitase 2)
- ALAS2 (5'-aminolevulinate synthase 2)
- AMPD3 (adenosine monophosphate deaminase 3)
- ARHGEF6 (Rac/Cdc42 guanine nucleotide exchange factor 6)
- BEX3 (brain expressed X-linked 3)
- CD79A (CD79a molecule)
- CXCR4 (C-X-C motif chemokine receptor 4)
- CYCS (cytochrome c, somatic)
- DDB1 (damage specific DNA binding protein 1)
- EPB41L2 (erythrocyte membrane protein band 4.1 like 2)
- GDI2 (GDP dissociation inhibitor 2)
- GNG10 (G protein subunit gamma 10)
- HCLS1 (hematopoietic cell-specific Lyn substrate 1)
- HIF1A (hypoxia inducible factor 1 subunit alpha)
- HIPK1 (homeodomain interacting protein kinase 1)
- HNRNPU (heterogeneous nuclear ribonucleoprotein U)
- IL2RG (interleukin 2 receptor subunit gamma)
- ITM2C (integral membrane protein 2C)
- JUND (JunD proto-oncogene, AP-1 transcription factor subunit)
- KCNH2 (potassium voltage-gated channel subfamily H member 2)
- LIG1 (DNA ligase 1)
- MCF2 (MCF.2 cell line derived transforming sequence)
- MCM3 (minichromosome maintenance complex component 3)
- MYH10 (myosin heavy chain 10)
- OGT (O-linked N-acetylglucosamine (GlcNAc) transferase)
- PHF3 (PHD finger protein 3)
- PPP1CA (protein phosphatase 1 catalytic subunit alpha)
- PTDSS1 (phosphatidylserine synthase 1)
- PTK2B (protein tyrosine kinase 2 beta)
- PTMA (prothymosin alpha)
- PTP4A2 (protein tyrosine phosphatase 4A2)
- RAB5A (RAB5A, member RAS oncogene family)
- RALB (RAS like proto-oncogene B)
- RBBP4 (RB binding protein 4, chromatin remodeling factor)
- RCC1 (regulator of chromosome condensation 1)
- RCN2 (reticulocalbin 2)
- RPIA (ribose 5-phosphate isomerase A)
- SELL (selectin L)
- SERPINB6 (serpin family B member 6)
- SRF (serum response factor)
- TFDP1 (transcription factor Dp-1)
- TNFAIP3 (TNF alpha induced protein 3)
- TPD52 (tumor protein D52)
